# GNF-PF-4803

Organism: Homo sapiens
Source: DGIdb

Targets (6):
- APOBEC3F (apolipoprotein B mRNA editing enzyme catalytic subunit 3F): DTC
- APOBEC3G (apolipoprotein B mRNA editing enzyme catalytic subunit 3G): DTC
- EHMT2 (euchromatic histone lysine methyltransferase 2): DTC
- FEN1 (flap structure-specific endonuclease 1): DTC
- NFE2L2 (NFE2 like bZIP transcription factor 2): DTC
- POLB (DNA polymerase beta): DTC
